nasal pit
Mus musculus, Alliance of Genome Resources curated wild-type expression

Identifier: EMAPA:16800
Parent terms: part of nose
Child terms with annotated genes: nasal pit epithelium (3090)
Aspect: anatomical structure
Further genes annotated only to more specific terms: 2951

Genes expressed here (248):
- Sox8: (TS17, RNA in situ) PMID:10684944; (TS17, RNA in situ) PMID:20059953; 2 more
- Gata2: (TS17, RNA in situ) PMID:20059953; (TS19, RNA in situ) PMID:20059953; 1 more
- Dmrt3: (TS17, RNA in situ) PMID:14516663
- Zfp24 (zinc finger protein 24): (TS17, RNA in situ) PMID:18096443
- Zfp326: (TS17, RNA in situ) PMID:20059953; (TS19, RNA in situ) PMID:20059953
- Hes2: (TS17, RNA in situ) PMID:20059953
- Prkar1a: (TS17, RNA in situ) PMID:20059953
- Tox3: (TS17, RNA in situ) PMID:20059953
- Mllt1: (TS17, RNA in situ) PMID:20059953; (TS19, RNA in situ) PMID:20059953
- Cnot9: (TS17, RNA in situ) PMID:20059953
- Fgf3 (fibroblast growth factor 3): (TS17, RNA in situ) PMID:11165488
- Orc2: (TS17, RNA in situ) PMID:20059953
- Yaf2 (YY1 associated factor 2): (TS16, RNA in situ) PMID:14557078
- Sirt5: (TS17, RNA in situ) PMID:20059953
- Rab18: (TS17, RNA in situ) PMID:20059953
- Lcor: (TS17, RNA in situ) PMID:20059953
- Tial1: (TS19, RNA in situ) PMID:20059953
- Psmd9: (TS17, RNA in situ) PMID:20059953
- Vdr: (TS17, RNA in situ) PMID:20059953
- Ppp2r1a: (TS17, RNA in situ) PMID:20059953
- Nedd9: (TS17, western) PMID:18282814
- Meis2: (TS17, RNA in situ) PMID:20059953
- Fzd5: (TS17, RNA in situ) PMID:18489003
- Cfdp1: (TS16, immunohistochemistry) PMID:10415329
- Pdlim1: (TS17, RNA in situ) PMID:20059953; (TS19, RNA in situ) PMID:24146773; 1 more
- Sulf2: (TS17, RNA in situ) PMID:18213582; (TS19, RNA in situ) PMID:18213582
- Zfp385a: (TS17, RNA in situ) PMID:20059953
- Peg3: (TS17, RNA in situ) PMID:20059953
- Wnt5a (WNT family member 5A): (TS17, RNA in situ) PMID:41253813
- Pdx1: (TS17, RNA in situ) PMID:20059953
- Esrp1: (TS17, RNA in situ) PMID:23233200
- Skil: (TS19, RNA in situ) PMID:20059953
- Necab2: (TS17, RNA in situ) PMID:11641222; (TS17, immunohistochemistry) PMID:11641222
- Polr2e: (TS17, RNA in situ) PMID:20059953; (TS19, RNA in situ) PMID:20059953; 1 more
- Rbp1: (TS16, immunohistochemistry) PMID:8392461; (TS17, RNA in situ) PMID:1966045
- Carm1 (coactivator-associated arginine methyltransferase 1): (TS19, RNA in situ) PMID:24146773; (TS19, RNA in situ) PMID:20059953; 1 more
- Prrx1: (TS17, RNA in situ) PMID:20059953
- Smarce1: (TS19, RNA in situ) PMID:20059953; (TS19, RNA in situ) PMID:24146773; 1 more
- Islr2: (TS17, RNA in situ) PMID:18848646
- Stra6: (TS19, RNA in situ) PMID:9203140
- Lrig1: (TS17, RNA in situ) PMID:18848646
- Six1: (TS17, immunohistochemistry) PMID:23643939; (TS17, knock-in reporter) PMID:21968101; 3 more
- Kremen1: (TS17, RNA in situ) PMID:11267660
- Nupr1: (TS17, RNA in situ) PMID:20059953
- Pknox2: (TS17, RNA in situ) PMID:20059953; (TS19, RNA in situ) PMID:20059953; 1 more
- Tcf7l1: (TS17, RNA in situ) PMID:20059953
- Tcf7: (TS19, RNA in situ) PMID:20059953; (TS19, RNA in situ) PMID:24146773; 1 more
- Snca: (TS17, immunohistochemistry) PMID:19885730
- Six6: (TS19, RNA in situ) PMID:10473118; (TS17, RNA in situ) PMID:10381579; 1 more
- Tesc: (TS17, RNA in situ) PMID:19345287; (TS19, RNA in situ) PMID:19345287
- Psip1: (TS17, RNA in situ) PMID:20059953
- Nrdc: (TS17, RNA in situ) PMID:9479496
- Eya4: (TS17, RNA in situ) PMID:19606496; (TS17, RNA in situ) PMID:20059953
- Satb1: (TS19, RNA in situ) PMID:20059953
- Sulf1: (TS19, RNA in situ) PMID:17593974; (TS19, RNA in situ) PMID:18213582; 2 more
- Etv5: (TS17, RNA in situ) PMID:20059953; (TS19, RNA in situ) PMID:20059953; 1 more
- Sox6 (SRY (sex determining region Y)-box 6): (TS17, RNA in situ) PMID:20059953
- Nrip1: (TS17, RNA in situ) PMID:20059953
- Il17rd: (TS19, immunohistochemistry) PMID:23643382
- Lrfn4: (TS17, RNA in situ) PMID:18848646
- Nhlh2: (TS17, RNA in situ) PMID:20059953
- Gad1: (TS19, RNA in situ) PMID:8954733
- Rapgef5: (TS17, RNA in situ) PMID:31163262
- Vmn2r122: (TS16, RNA in situ) PMID:16326081
- Nes: (TS19, RNA in situ) PMID:11071759
- Mfng: (TS17, RNA in situ) PMID:9187150
- Col2a1: (TS17, immunohistochemistry) PMID:1879364
- Alyref: (TS19, RNA in situ) PMID:20059953; (TS19, RNA in situ) PMID:24146773
- Msx2: (TS18, RNA in situ) PMID:12351180; (TS19, RNA in situ) PMID:9207129
- Lrrn1: (TS17, RNA in situ) PMID:18848646
- Epha5: (TS19, RNA in situ) PMID:15788771
- Tubb3 (tubulin, beta 3 class III): (TS17, immunohistochemistry) PMID:23643939
- Lmo2: (TS19, RNA in situ) PMID:24146773; (TS19, RNA in situ) PMID:20059953; 1 more
- Lrrn3: (TS17, RNA in situ) PMID:18848646
- Sall4: (TS17, RNA in situ) PMID:20059953
- Pxdn: (TS17, RNA in situ) PMID:18848646
- Alx3: (TS17, RNA in situ) PMID:20059953; (TS19, RNA in situ) PMID:20059953
- Casz1: (TS19, RNA in situ) PMID:12351199
- Otx1: (TS17, RNA in situ) PMID:20059953; (TS19, RNA in situ) PMID:20059953
- Smarca4: (TS17, RNA in situ) PMID:20059953
- Nedd8: (TS17, RNA in situ) PMID:20059953
- Smad3: (TS17, RNA in situ) PMID:20059953
- Tbx2: (TS19, RNA in situ) PMID:20059953; (TS19, RNA in situ) PMID:24146773
- Spock1: (TS16, RNA in situ) PMID:10640720
- Zfp866: (TS19, RNA in situ) PMID:20059953
- Snapc2: (TS19, RNA in situ) PMID:20059953
- Gpx4: (TS19, RNA in situ) PMID:16458079
- Zfp36l1: (TS17, RNA in situ) PMID:20059953
- Tle1: (TS19, RNA in situ) PMID:20059953
- Crabp2: (TS17, RNA in situ) PMID:1333403
- Gli1: (TS17, RNA in situ) PMID:20059953; (TS19, RNA in situ) PMID:20059953; 1 more
- Jun: (TS17, RNA in situ) PMID:20059953; (TS19, RNA in situ) PMID:20059953
- Mir205hg: (TS19, RNA in situ) PMID:30982661
- Dusp6 (dual specificity phosphatase 6): (TS19, RNA in situ) PMID:23643382
- Cdh1: (TS19, knock-in reporter) PMID:15673570
- Rps10: (TS17, RNA in situ) PMID:20059953; (TS19, RNA in situ) PMID:20059953
- Mapk3: (TS17, immunohistochemistry) PMID:12925581
- Gnrh1: (TS19, immunohistochemistry) PMID:15788771; (TS19, immunohistochemistry) PMID:23643382
- Krt18: (TS17, RNA in situ) PMID:12533792
- Otx2: (TS16, immunohistochemistry) PMID:8887325
- Gm13648: (TS17, RNA in situ) PMID:20016822
- Cldn3: (TS17, RNA in situ) PMID:24780627
- Dlx3: (TS17, RNA in situ) PMID:11180832
- Cobll1: (TS17, RNA in situ) PMID:14512015
- Slit1: (TS19, RNA in situ) PMID:10433822
- Slit2: (TS17, RNA in situ) PMID:10433822
- Kctd11: (TS16, RNA in situ) PMID:12186855
- Uncx: (TS16, RNA in situ) PMID:9286595
- Epcam: (TS17, RNA in situ) PMID:24780627
- Plagl2: (TS17, RNA in situ) PMID:16193498; (TS19, RNA in situ) PMID:20059953
- Pbx1 (pre B cell leukemia homeobox 1): (TS17, RNA in situ) PMID:20059953
- Rxrb: (TS17, RNA in situ) PMID:20059953
- Srsf10: (TS17, RNA in situ) PMID:20059953
- Fgf17: (TS19, RNA in situ) PMID:23643382; (TS17, RNA in situ) PMID:11165488; 1 more
- Notch1: (TS19, RNA in situ) PMID:37573008
- Srgap2: (TS19, RNA in situ) PMID:19137586
- Hes5: (TS17, RNA in situ) PMID:10804175; (TS17, RNA in situ) PMID:20059953
- Lhx2: (TS17, RNA in situ) PMID:20059953
- Ofcc1 (orofacial cleft 1 candidate 1): (TS16, RNA in situ) PMID:19766735
- Pdlim4 (PDZ and LIM domain 4): (TS17, RNA in situ) PMID:20059953
- Ruvbl1: (TS17, RNA in situ) PMID:20059953; (TS19, RNA in situ) PMID:20059953; 1 more
- Zfp423: (TS17, RNA in situ) PMID:20059953
- Tle2: (TS19, RNA in situ) PMID:20059953
- Amigo1: (TS17, RNA in situ) PMID:18848646
- Prr15: (TS19, RNA in situ) PMID:12768423
- Shh: (TS17, RT-PCR) PMID:23872235
- Phtf1: (TS19, RNA in situ) PMID:20059953; (TS17, RNA in situ) PMID:20059953
- Rdh10: (TS19, RNA in situ) PMID:28169399; (TS17, RNA in situ) PMID:28169399; 1 more
- Rfx6: (TS19, RNA in situ) PMID:20059953; (TS17, RNA in situ) PMID:20059953
- Hey1: (TS19, RNA in situ) PMID:24146773; (TS19, RNA in situ) PMID:20059953; 2 more
- Tox (thymocyte selection-associated high mobility group box): (TS19, RNA in situ) PMID:20059953
- Fgfrl1: (TS17, RNA in situ) PMID:19383940
- Dlx2: (TS17, RNA in situ) PMID:8098616
- Lingo1 (leucine rich repeat and Ig domain containing 1): (TS17, RNA in situ) PMID:18848646
- Trp63: (TS17, RNA in situ) PMID:20059953
- Mecom: (TS17, RNA in situ) PMID:9256345
- Fgf18: (TS19, RNA in situ) PMID:23643382
- Enpp2: (TS19, RNA in situ) PMID:20059953; (TS17, RNA in situ) PMID:20059953
- Sec14l2: (TS17, RNA in situ) PMID:20059953
- Fli1: (TS17, RNA in situ) PMID:20059953
- Fgf10: (TS17, RNA in situ) PMID:11165488
- Lrig2: (TS17, RNA in situ) PMID:18848646
- Sox2: (TS17, RNA in situ) PMID:20059953; (TS17, immunohistochemistry) PMID:17140559
- Dlg1: (TS17, immunohistochemistry) PMID:11238884; (TS17, knock-in reporter) PMID:11238884
- Mmp9 (matrix metallopeptidase 9): (TS19, RNA in situ) PMID:7493406
- Krt8: (TS17, immunohistochemistry) PMID:23643939
- Gja1: (TS19, immunohistochemistry) PMID:1315676
- Emx2: (TS17, immunohistochemistry) PMID:9831645
- Sp5: (TS17, RNA in situ) PMID:20059953; (TS19, RNA in situ) PMID:20059953
- Snai1: (TS19, RNA in situ) PMID:20059953; (TS17, RNA in situ) PMID:20059953
- Acvr1: (TS16, immunohistochemistry) PMID:10704880
- Pcsk5: (TS19, RNA in situ) PMID:16354705; (TS17, RNA in situ) PMID:16354705
- Wscd1: (TS19, RNA in situ) PMID:20016822; (TS17, RNA in situ) PMID:20016822
- Men1: (TS17, RNA in situ) PMID:20059953; (TS19, RNA in situ) PMID:20059953
- Cd44 (CD44 antigen): (TS17, immunohistochemistry) PMID:7507029
- Zfp398: (TS17, RNA in situ) PMID:20059953
- Pax9 (paired box 9): (TS17, RNA in situ) PMID:20059953
- Tcf4: (TS19, RNA in situ) PMID:20059953; (TS17, RNA in situ) PMID:20059953
- Foxn2: (TS17, RNA in situ) PMID:12351180; (TS19, RNA in situ) PMID:12351180
- Tle3: (TS16, RNA in situ) PMID:8989517
- Pou3f1: (TS17, RNA in situ) PMID:20059953; (TS19, RNA in situ) PMID:20059953; 1 more
- Msx1: (TS18, RNA in situ) PMID:12351180
- Klf11: (TS19, RNA in situ) PMID:20059953
- Srgap3: (TS19, RNA in situ) PMID:19137586
- Tlx3: (TS19, RNA in situ) PMID:20059953
- Fezf1: (TS17, RNA in situ) PMID:24780627
- Smarcb1: (TS17, RNA in situ) PMID:20059953; (TS19, RNA in situ) PMID:20059953
- Dmbx1: (TS16, RNA in situ) PMID:12111214
- Ptch1: (TS17, RT-PCR) PMID:23872235; (TS18, RNA in situ) PMID:12351180
- Snw1: (TS17, RNA in situ) PMID:20059953
- Mapk1: (TS17, immunohistochemistry) PMID:12925581
- Plrg1: (TS17, RNA in situ) PMID:20059953; (TS19, RNA in situ) PMID:20059953
- Fgf15: (TS17, RNA in situ) PMID:11165488
- Hes6: (TS16, RNA in situ) PMID:11044617; (TS19, RNA in situ) PMID:11044617; 2 more
- Gad2: (TS17, RNA in situ) PMID:10931484
- Foxo1: (TS19, knock-in reporter) PMID:21397048
- Bmp4: (TS17, RNA in situ) PMID:12694205; (TS17, RNA in situ) PMID:7579524; 3 more
- Pias1: (TS19, RNA in situ) PMID:20059953; (TS17, RNA in situ) PMID:20059953
- Cops5: (TS19, RNA in situ) PMID:15183309
- Pitx1: (TS17, RNA in situ) PMID:9186059; (TS17, RNA in situ) PMID:9226452
- Arid5b (AT-rich interaction domain 5B): (TS16, RNA in situ) PMID:11404092
- Sp8: (TS17, RNA in situ) PMID:20059953
- Aldh1a3: (TS17, immunohistochemistry) PMID:12808103; (TS16, RNA in situ) PMID:11044606; 5 more
- Ebf1 (early B cell factor 1): (TS18, immunohistochemistry) PMID:8756438
- Sap30: (TS17, RNA in situ) PMID:20059953
- Phf5a: (TS19, RNA in situ) PMID:20059953; (TS19, RNA in situ) PMID:24146773; 1 more
- Smad2: (TS17, RNA in situ) PMID:20059953
- Runx1: (TS17, RNA in situ) PMID:20059953
- Tjp1: (TS17, immunohistochemistry) PMID:8201022
- Dlx5: (TS19, RNA in situ) PMID:20059953; (TS19, RNA in situ) PMID:24146773; 2 more
- Fgf16: (TS17, RT-PCR) PMID:18565327
- Sp6: (TS17, RNA in situ) PMID:20059953
- Gsc: (TS19, RNA in situ) PMID:8565828
- Lingo2: (TS17, RNA in situ) PMID:18848646
- Lrfn3: (TS17, RNA in situ) PMID:18848646
- Sub1: (TS17, RNA in situ) PMID:20059953; (TS19, RNA in situ) PMID:20059953
- Lingo4: (TS17, RNA in situ) PMID:18848646
- Plag1: (TS17, RNA in situ) PMID:16193498
- Ets2: (TS17, RNA in situ) PMID:20059953
- Prdm16: (TS19, RNA in situ) PMID:20059953
- Bhlhe41: (TS17, RNA in situ) PMID:12175508
- Fam107a: (TS19, RNA in situ) PMID:20016822; (TS17, RNA in situ) PMID:20016822
- Lrig3: (TS17, RNA in situ) PMID:18848646
- Ascl1: (TS17, RNA in situ) PMID:10804175; (TS17, RNA in situ) PMID:20059953; 1 more
- Ntrk1: (TS17, RNA in situ) PMID:18848646
- Slc19a1 (solute carrier family 19 (folate transporter), member 1): (TS17, immunohistochemistry) PMID:12887734
- App: (TS19, immunohistochemistry) PMID:8207383
- Snrpb: (TS19, RNA in situ) PMID:20059953
- Stmn2: (TS17, RNA in situ) PMID:10804175
- Erg: (TS19, RNA in situ) PMID:20059953
- Olfm1: (TS16, RNA in situ) PMID:12385760
- Hes1: (TS17, RNA in situ) PMID:20059953; (TS19, RNA in situ) PMID:20059953; 1 more
- Pax6: (TS17, immunohistochemistry) PMID:17140559; (TS16, RNA in situ) PMID:7789273; 3 more
- Pias2 (protein inhibitor of activated STAT 2): (TS17, RNA in situ) PMID:20059953; (TS19, RNA in situ) PMID:20059953
- Ruvbl2: (TS17, RNA in situ) PMID:20059953; (TS19, RNA in situ) PMID:20059953; 1 more
- Nr2f6: (TS17, RNA in situ) PMID:20059953
- Fzd8 (frizzled class receptor 8): (TS17, RNA in situ) PMID:10559494
- Strap: (TS17, RNA in situ) PMID:20059953; (TS19, RNA in situ) PMID:24146773; 1 more
- Polr3k: (TS17, RNA in situ) PMID:20059953
- Sox9: (TS17, RNA in situ) PMID:20059953
- Pou2f1: (TS17, immunohistochemistry) PMID:17140559
- Phf13: (TS19, RNA in situ) PMID:20059953; (TS17, RNA in situ) PMID:20059953
- Ybx3: (TS17, RNA in situ) PMID:20059953; (TS19, RNA in situ) PMID:20059953; 1 more
- Fgf8: (TS17, RT-PCR) PMID:9013630; (TS17, RT-PCR) PMID:23872235; 14 more
- Fzd3: (TS17, RNA in situ) PMID:10559494
- Scx: (TS17, RNA in situ) PMID:20059953
- Pax7: (TS19, RNA in situ) PMID:20059953; (TS17, RNA in situ) PMID:20059953
- Lrfn1: (TS17, RNA in situ) PMID:18848646
- Neurog1: (TS17, RNA in situ) PMID:10804175
- Polr3d: (TS19, RNA in situ) PMID:20059953
- Tob1: (TS17, RNA in situ) PMID:20059953
- Snai2: (TS19, RNA in situ) PMID:20059953; (TS17, RNA in situ) PMID:20059953
- Tfap2a: (TS17, RNA in situ) PMID:10842061
- Cep164: (TS17, knock-in reporter) PMID:31990917
- Ebf2: (TS17, RNA in situ) PMID:20059953
- Cavin2: (TS17, RNA in situ) PMID:20059953; (TS19, RNA in situ) PMID:20059953
- Adgra3: (TS17, RNA in situ) PMID:18848646
- Tle5: (TS19, RNA in situ) PMID:20059953; (TS19, RNA in situ) PMID:24146773; 1 more
- Ctnnal1: (TS17, knock-in reporter) PMID:32258033
- Irf6: (TS17, RNA in situ) PMID:20059953
- Zfp41: (TS17, RNA in situ) PMID:20059953
- Nfia: (TS17, RNA in situ) PMID:20059953
- Rnf14: (TS19, RNA in situ) PMID:20059953; (TS17, RNA in situ) PMID:20059953
- Btg1 (BTG anti-proliferation factor 1): (TS17, RNA in situ) PMID:20059953
- Zfp219: (TS17, RNA in situ) PMID:20059953
- Uhrf1: (TS17, RNA in situ) PMID:20059953
- Sqstm1: (TS17, RNA in situ) PMID:20059953
- Zeb1: (TS19, knock-in reporter) PMID:16598713
